Wortmannin from Penicillium funiculosum
Homo sapiens, Probes & Drugs

Targets (15):
- ALDH1A1 (aldehyde dehydrogenase 1 family member A1): biochemical pActivity 4.45
- FFP: biochemical pActivity 4.2
- GAA (alpha glucosidase): biochemical pActivity 4.5
- GMNN (geminin DNA replication inhibitor): biochemical pActivity 4.9
- HPGD (15-hydroxyprostaglandin dehydrogenase): biochemical pActivity 4.45
- KMT2A (lysine methyltransferase 2A): biochemical pActivity 4.6
- LMNA (lamin A/C): biochemical pActivity 4.7
- MAPT (microtubule associated protein tau): biochemical pActivity 4.68
- MEN1 (menin 1): biochemical pActivity 4.6
- NFO: biochemical pActivity 4.45
- NPSR1 (neuropeptide S receptor 1): biochemical pActivity 5.0
- PMP22 (peripheral myelin protein 22): biochemical pActivity 4.42
- RECQL (RecQ like helicase): biochemical pActivity 4.55
- RORC (RAR related orphan receptor C): biochemical pActivity 4.7
- THRB (thyroid hormone receptor beta): biochemical pActivity 4.45
